Fanconi-Bickel Syndrome
Homo sapiens, SMPDB, Enrichment Map gene sets

Identifier: SMP0000572

Genes (14):
PKLR, PGAM1, SLC2A2, BPGM, GAPDH, PGK1, ALDOA, HK2, GALM, G6PC1, GPI, ENO1, PFKM, PGAM2
